microRNA set: ECE1
Species: Homo sapiens
Database: miEAA, NPInter mature

microRNAs (8):
- hsa-miR-124-3p
- hsa-miR-1288-3p
- hsa-miR-19a-3p
- hsa-miR-19b-1-5p
- hsa-miR-19b-2-5p
- hsa-miR-31-3p
- hsa-miR-506-3p
- hsa-miR-608
